Compounds and their targets, Probes & Drugs
Organism: Homo sapiens

PD081913: KIF11 (biochemical pActivity 8.55)
PD004614: KIF11 (biochemical pActivity 8.59); KCNH2 (cellular pActivity 5.89)
PD004610: KIF11 (biochemical pActivity 8.7); KCNH2 (cellular pActivity 5.32)
PD082432: KIF11 (biochemical pActivity 8.74); KCNH2 (cellular pActivity 5.48)
PD082899: KIF11 (biochemical pActivity 8.74); KCNH2 (cellular pActivity 5.62)
PD082413: KIF11 (biochemical pActivity 8.8); KCNH2 (cellular pActivity 5.23)
PD081819: KIF11 (biochemical pActivity 8.82); KCNH2 (cellular pActivity 4.77)
PD084071: KIF11 (biochemical pActivity 8.89); KCNH2 (cellular pActivity 5.11)
PD084258: KIF11 (biochemical pActivity 8.92); KCNH2 (cellular pActivity 5.07)
PD081628: KIF11 (biochemical pActivity 9.0); KCNH2 (cellular pActivity 5.2)
PD084974: KIF11 (biochemical pActivity 9.0); KCNH2 (cellular pActivity 5.25)
PD084030: KIF11 (biochemical pActivity 9.0); KCNH2 (cellular pActivity 5.7)
PD084222: KIF11 (biochemical pActivity 9.05); KCNH2 (cellular pActivity 5.02)
PD083236: KIF11 (biochemical pActivity 9.3); KCNH2 (cellular pActivity 5.25)
PD081829: KIF11 (biochemical pActivity 9.3); KCNH2 (cellular pActivity 6.03)
PD081273: KIF11 (biochemical pActivity 9.4); KCNH2 (cellular pActivity 5.21)
LITRONESIB: KIF11 (inhibitor, modulator; biochemical pActivity 7.86; drug target)
SB-743921: KIF11 (inhibitor; biochemical pActivity 6.26); KCNH2 (cellular pActivity 5.8)
FILANESIB: KIF11 (inhibitor; biochemical pActivity 8.22; cellular pActivity 8.22; drug target)
AZD-4877: KIF11 (inhibitor; biochemical pActivity 8.7; drug target); KIF23 (biochemical pActivity 4.3)
Kif15-IN-1: KIF15 (biochemical pActivity 5.76; cellular pActivity 6.7)
BTB-1: KIF18A (biochemical pActivity 5.77; cellular pActivity 5.77)
(S)-AM-9022: KIF18A (biochemical pActivity 7.16)
AMG650: KIF18A (biochemical pActivity 7.2)
AM-9022: KIF18A (biochemical pActivity 7.21)
KIF18A-IN-3: KIF18A (biochemical pActivity 7.21; cellular pActivity 7.21)
Sovilnesib: KIF18A (biochemical pActivity 7.34)
AM-5308: KIF18A (biochemical pActivity 7.52)
KIF18A-IN-2: KIF18A (biochemical pActivity 7.57; cellular pActivity 7.55)
VLS-1272: KIF18A (biochemical pActivity 8.61)
KIF18A-IN-6: KIF18A (biochemical pActivity 8.64)
AZ82: KIFC1 (biochemical pActivity 6.51); KIF11 (biochemical pActivity 4.45)
PD096173: KINA (biochemical pActivity 5.22); SPO0F (biochemical pActivity 5.22)
[125I]kisspeptin-14 (human): KISS1R (agonist)
kisspeptin-15: KISS1R (agonist; biochemical pActivity 10.0)
PD144279: KISS1R (agonist; biochemical pActivity 10.0)
kisspeptin-9: KISS1R (agonist; biochemical pActivity 7.0)
TAK-448: KISS1R (agonist; biochemical pActivity 8.28; cellular pActivity 8.28)
kisspeptin-28: KISS1R (agonist; biochemical pActivity 8.8)
[125I]kisspeptin-13 (human): KISS1R (agonist; biochemical pActivity 9.7; cellular pActivity 7.56)
